GO term: sno(s)RNA processing
Species: Xenopus laevis
Database: Gene Ontology annotations
Description: Any process involved in the conversion of a primary snoRNA family RNA transcript into a mature snoRNA (eukaryota) or sRNA (archaea).
Identifier: GO:0043144
Parent terms: is a RNA processing; is a sno(s)RNA metabolic process
Aspect: biological process
Evidence codes: TAS traceable author statement

Genes annotated directly (1):
- endoul.L (endonuclease, poly(U) specific like L homeolog): acts upstream of or within, TAS PMID:12571235
